Organism: Homo sapiens
Source: miEAA, GO Annotations mature

microRNAs (1):
- hsa-let-7b-5p

microRNA set: antibacterial innate immune response (GO:0140367)
